Organism: Homo sapiens
Source: Harmonizome dataset GO Biological Process Annotations 2025
Set type: biological process
Association: gene-biological process associations from curated gene annotations
Measurement: association by literature curation

Genes (11):
- BAG5 (BAG cochaperone 5)
- DNAJA4 (DnaJ heat shock protein family (Hsp40) member A4)
- DNAJB1 (DnaJ heat shock protein family (Hsp40) member B1)
- DNAJB2 (DnaJ heat shock protein family (Hsp40) member B2)
- DNAJB6 (DnaJ heat shock protein family (Hsp40) member B6)
- DNAJB8 (DnaJ heat shock protein family (Hsp40) member B8)
- HSPA1A (heat shock protein family A (Hsp70) member 1A)
- HSPA1B (heat shock protein family A (Hsp70) member 1B)
- HSPA2 (heat shock protein family A (Hsp70) member 2)
- SACS (sacsin molecular chaperone)
- SNCAIP (synuclein alpha interacting protein)

Gene list: regulation of inclusion body assembly
Any process that modulates the rate, frequency, or extent of inclusion body assembly. Inclusion body assembly is the aggregation, arrangement and bonding together of a set of components to form an inclusion body. (Gene Ontology, GO_0090083)
Link: http://amigo.geneontology.org/amigo/term/GO:0090083
